Organism: Homo sapiens
Source: Human Phenotype Ontology gene annotations

Genes with this phenotype in their diseases (13):
- POLG (DNA polymerase gamma, catalytic subunit): progressive external ophthalmoplegia with mitochondrial DNA deletions, autosomal dominant 1 (OMIM:157640); sensory ataxic neuropathy, dysarthria, and ophthalmoparesis (OMIM:607459, 2/2); mitochondrial DNA depletion syndrome 4b (OMIM:613662, 2/2); 1 more
- RRM2B (ribonucleotide reductase regulatory TP53 inducible subunit M2B): progressive external ophthalmoplegia with mitochondrial DNA deletions, autosomal dominant 5 (OMIM:613077)
- POLG2 (DNA polymerase gamma 2, accessory subunit): progressive external ophthalmoplegia with mitochondrial DNA deletions, autosomal dominant 4 (OMIM:610131, 1/1)
- LIG3 (DNA ligase 3): mitochondrial DNA depletion syndrome 20 (mngie type) (OMIM:619780, 3/3)
- FASTKD5 (FASTK mitochondrial RNA regulator 5): (OMIM:621431, 1/2)
- RRM1 (ribonucleotide reductase catalytic subunit M1): progressive external ophthalmoplegia with mitochondrial dna deletions, autosomal recessive 6 (OMIM:620647, 4/4)
- DNA2 (DNA replication helicase/nuclease 2): mitochondrial DNA deletion syndrome with progressive myopathy (OMIM:615156, 4/4)
- MGME1 (mitochondrial genome maintenance exonuclease 1): mitochondrial DNA depletion syndrome 11 (OMIM:615084, 6/6)
- MPV17 (mitochondrial inner membrane protein MPV17): mitochondrial DNA depletion syndrome 6 (hepatocerebral type) (OMIM:256810, 2/2)
- DGUOK (deoxyguanosine kinase): autosomal recessive progressive external ophthalmoplegia with mitochondrial DNA deletions 4 (OMIM:617070, 6/6)
- TWNK (twinkle mtDNA helicase): sensory ataxic neuropathy, dysarthria, and ophthalmoparesis (OMIM:607459, 2/2); progressive external ophthalmoplegia with mitochondrial DNA deletions, autosomal dominant 3 (OMIM:609286)
- SLC25A4 (solute carrier family 25 member 4): progressive external ophthalmoplegia with mitochondrial DNA deletions, autosomal dominant 2 (OMIM:609283); mitochondrial DNA depletion syndrome 12B (cardiomyopathic type), autosomal recessive (OMIM:615418, 1/1)
- GUK1 (guanylate kinase 1): mitochondrial DNA depletion syndrome-21 (OMIM:621071, 4/4)

Genes in whose patients this phenotype was looked for and not seen (3):
- NEUROG3 (neurogenin 3): congenital malabsorptive diarrhea 4 (OMIM:610370, 0/2)
- TYMP (thymidine phosphorylase): mitochondrial DNA depletion syndrome 1 (OMIM:603041, 0/1)
- POLG : mitochondrial DNA depletion syndrome 1 (OMIM:603041, 0/1)

Phenotype: Multiple mitochondrial DNA deletions
The presence of multiple deletions of mitochondrial DNA (mtDNA).
Identifier: HP:0003689
Synonyms: Multiple mtDNA deletions
Parent terms: is a Depletion of mitochondrial DNA in muscle tissue
